PFOCR Pathways 2023
Organism: Homo sapiens
Source: Enrichr
Each entry lists genes read from a pathway figure of a published paper.

VWF, CHAD, CD38, CD47, CD44 (PMC5604128 F3)
PRPS2, SOX2, MYC, NANOG, KLF4 (PMC7688141 F8)
TBK1, IRF3, TRADD, BAX, FADD, RIPK1, TLR3 (PMC5605936 F1)
YWHAG, YWHAB, MET, TGFBR1, AMOT, PRKACA (PMC5606087 F8)
PLN, BCR, CAV3, CAV2, CAV1, TNC, CD38, MCU (PMC4369962 F4)
EGF, ADAM17, MTOR, EGFR, RAF1 (PMC5607088 F1)
SMO, SUFU, GLA, KIF7, GLI1 (PMC5607574 F1)
ERBB2, AMIGO3, MTOR, EGFR, LINGO1 (PMC5607814 F2)
APC, CDKN2A, TERT, CTNNB1, TET2, TP53, ARID1A, BRAF (PMC5608693 F6)
SHH, NIN, APC, SMO, PTEN, NCSTN, EGFR (PMC3317017 F4)
EEF2K, NRF1, IGF1, TSC2, SIRT1, MTOR, USF1 (PMC6617290 F2)
RAD51, ATM, CDC25A, EGFR, ATR (PMC2697824 F3)
AR, INSR, IRS1, PDK1, MTOR, EGFR, IGF1R, ALK (PMC5610669 F4)
MAT1A, CHDH, MTHFR, CHAT, MTR (PMC5612418 F3)
MAT1A, MAT2A, CHDH, CHAT, MTR (PMC5612430 F1)
TEF, ERG, ETS1, FOXN3, FOXN2, ALX1 (PMC7941261 F5)
GLTP, NWD2, TPR, APAF1, NLRP3 (PMC5613156 F3)
SMAD3, GSK3B, APC, IGFBP3, CDK2, ASAH1 (PMC5613237 F4)
RHEB, BAD, PTEN, TSC2, TSC1, PDK1, MDM2 (PMC4384220 F1)
RAB25, HGF, CAV1, MET, ARF6, TIAM1 (PMC5614474 F2)
DRAM1, CAV1, TFEB, CHMP4C, TP53, EGFR (PMC5614474 F3)
TH, DUSP1, BRAF, ELK1, SOD1 (PMC5614756 F1)
MYC, IGF2BP1, IGF2, MAGEA6, MTOR, GLI1, EGFR (PMC6856358 F8)
PHB1, PDHB, SDHD, SDHB, SDHC, SDHA (PMC5615194 F1)
TGFB1, ACVR1, BMPR2, SMAD4, ENG (PMC5615384 F2)
NQO1, IL6, NLRP3, HMGB1, TNF (PMC5615985 F6)
CAD, MIA3, PIK3R3, ADTRP, APOB (PMC5616168 F13)
IGFBP3, PTEN, IGF1, IGF1R, MDM2 (PMC5617345 F2)
GSK3B, IGFBP3, IGF1, IGF2, IGF1R, MDM2 (PMC5617345 F3)
EXO1, POLN, MSH6, REV1, MSH2, UNG, AGT (PMC5618525 F7)
BCL2, BAX, TSC2, ULK1, MTOR (PMC5618532 F1a)
BCL2, BAX, TSC2, ULK1, MTOR (PMC5618532 F2a)
RAD51, EXO1, ATM, DNA2, BRCA1, BRCA2, PALB2, ATR (PMC5618535 F2)
LATS1, CAT, NOS1AP, TAFAZZIN, RAC1, TBX5 (PMC5618562 F4)
IGF2R, AKT1, IGF1, IGF2, IGF1R (PMC5618570 F1)
IGFBP1, CAT, AKT1, OGT, IGF1, MGAT3, HIF1A, IGF1R (PMC5618570 F2)
SRC, GSK3B, APC, FYN, MTOR, CDC42 (PMC5620210 F2)
LDHA, STAT3, HIF1A, MTOR, JAK2 (PMC7757040 F4)
STAT3, BCL3, NOX4, RAC1, ICAM1 (PMC5620326 F4)
BLM, WRN, EXO1, MRE11, DNA2 (PMC5621106 F1)
